GO term: taurine transmembrane transport
Species: Bos taurus
Database: Gene Ontology annotations
Description: The directed movement of taurine into, out of or within a cell, or between cells, by means of some agent such as a transporter or pore.
Identifier: GO:0015734
Parent terms: is a alkanesulfonate transmembrane transport; is a nitrogen compound transport
Aspect: biological process
Evidence codes: IBA biological aspect of ancestor; IEA electronic annotation

Genes annotated directly (3):
- SLC6A11 (solute carrier family 6 member 11): involved in, IEA
- SLC36A1 (solute carrier family 36 member 1): involved in, IEA
- SLC6A6 (solute carrier family 6 member 6): involved in, IEA; IBA
